EEF2KMT (Homo sapiens): relations recorded in curated interaction databases

EEF2KMT interacts with BCAT2 (IntAct/BioGRID) [PMID 26186194, 28514442, 33961781]; CEP78 (BioGRID) [PMID 33961781]; CLTCL1 (BioGRID) [PMID 33961781]; ECI2 (BioGRID) [PMID 26186194]; EEF2 (IntAct/BioGRID) [PMID 23349634, 25231979, 26186194, 28514442]; FAM86B2 (BioGRID) [PMID 23349634]; FAM86C1P (BioGRID) [PMID 23349634]; GALC (IntAct/BioGRID) [PMID 26186194, 28514442, 33961781]; GTPBP1 (BioGRID) [PMID 26186194]; HPRT1 (IntAct/BioGRID) [PMID 32296183]; HSPA5 (BioGRID) [PMID 23349634]; IFT88 (IntAct/BioGRID) [PMID 32296183]; KIAA1328 (IntAct/BioGRID) [PMID 32296183]; LNX1 (IntAct/BioGRID) [PMID 32296183]; LPL (BioGRID) [PMID 33961781]; NR0B1 (IntAct/BioGRID) [PMID 32296183]; PARL (IntAct/BioGRID) [PMID 26186194, 28514442, 33961781]; PICK1 (IntAct/BioGRID) [PMID 32296183]; PRKAR1B (IntAct/BioGRID) [PMID 32296183]; PRTFDC1 (IntAct/BioGRID/HPRD) [PMID 16189514, 25416956, 31515488, 32296183]; TRIP13 (IntAct/BioGRID) [PMID 32296183]; USP15 (BioGRID) [PMID 26186194]; ZNF213 (IntAct/BioGRID) [PMID 32296183]; ZNF35 (IntAct/BioGRID) [PMID 32296183]; ZNF620 (IntAct/BioGRID) [PMID 32296183].